Organism: Homo sapiens
Source: Probes & Drugs

Targets (15):
- ALDH1A1 (aldehyde dehydrogenase 1 family member A1): biochemical pActivity 4.45
- AMPC: biochemical pActivity 4.0
- AURKB (aurora kinase B): biochemical pActivity 4.91
- FBXO3 (F-box protein 3): biochemical pActivity 4.8
- FFP: biochemical pActivity 5.05
- GAA (alpha glucosidase): biochemical pActivity 5.2
- HPGD (15-hydroxyprostaglandin dehydrogenase): biochemical pActivity 5.35
- IMPA1 (inositol monophosphatase 1): biochemical pActivity 4.9
- KMT2A (lysine methyltransferase 2A): biochemical pActivity 4.65
- MAPT (microtubule associated protein tau): biochemical pActivity 4.8
- MEN1 (menin 1): biochemical pActivity 4.65
- MEX-5: biochemical pActivity 4.92
- POLB (DNA polymerase beta): biochemical pActivity 4.3
- POS-1: biochemical pActivity 4.57
- REP: biochemical pActivity 5.19

Compound: BAICALIN
